# nitric oxide biosynthetic process

Organism: Mus musculus
Source: miEAA, miRPathDB GO Biological process mature

microRNAs (2):
- mmu-miR-3062-5p
- mmu-miR-133b-3p
